Gene list: ZNF318
Species: Homo sapiens
Database: Enrichr library BioPlex 2017
Set type: proteins that physically interact with the named protein or belong to its complex
Resource: http://bioplex.hms.harvard.edu/

Genes (16):
- AP1G2 (adaptor related protein complex 1 subunit gamma 2)
- APOBEC3D (apolipoprotein B mRNA editing enzyme catalytic subunit 3D)
- ASB3 (ankyrin repeat and SOCS box containing 3)
- BAG4 (BAG cochaperone 4)
- C6orf141 (chromosome 6 open reading frame 141)
- CDC16 (cell division cycle 16)
- CELA1 (chymotrypsin like elastase 1)
- CORO6 (coronin 6)
- CPNE2 (copine 2)
- FHIP2B (FHF complex subunit HOOK interacting protein 2B)
- IL17RA (interleukin 17 receptor A)
- KYAT1 (kynurenine aminotransferase 1)
- NCAPH2 (non-SMC condensin II complex subunit H2)
- P4HA3 (prolyl 4-hydroxylase subunit alpha 3)
- PRPF39 (pre-mRNA processing factor 39)
- SIRT6 (sirtuin 6)
